# hypomyelinating leukodystrophy 23

Organism: Homo sapiens
Source: Rat Genome Database disease ontology annotations
Evidence codes: IAGP association of genotype and phenotype

A hypomyelinating leukodystrophy characterized by ataxia, deafness, liver dysfunction, and dilated cardiomyopathy that has material basis in homozygous mutation in the RNF220 gene on chromosome 1p34. This disease results in death in the first or second decade of life.

Genes annotated directly (1):
- RNF220 (ring finger protein 220): IAGP from ClinVar; IAGP from OMIM; IAGP from ClinVar PMID:25741868

Identifier: DOID:0070397
Synonyms: HLD23; Hypomyelinating Leukodystrophy 23 with Ataxia, Deafness, Liver Dysfunction, and Dilated Cardiomyopathy
Parent terms: is a autosomal recessive disease; is a hypomyelinating leukodystrophy
